# cellular response to serotonin

Organism: Homo sapiens
Source: Gene Ontology annotations
Aspect: biological process
Evidence codes: IDA direct assay; IEA electronic annotation

Any process that results in a change in state or activity of a cell (in terms of movement, secretion, enzyme production, gene expression, etc.) as a result of a serotonin stimulus.

Genes annotated directly (3):
- MBD2 (methyl-CpG binding domain protein 2): involved in, IEA
- SRD5A1 (steroid 5 alpha-reductase 1): involved in, IEA
- TGM2 (transglutaminase 2): involved in, IDA PMID:30867594

Identifier: GO:1904015
Parent terms: is a cellular response to monoamine stimulus; is a cellular response to oxygen-containing compound; is a response to serotonin
